Phenotype: abnormal reflex
Species: Mus musculus
Database: Mouse Genome Informatics, Mammalian Phenotype annotations of single-gene genotypes
Description: anomaly in an involuntary response to a peripheral stimulus
Identifier: MP:0001961
Parent terms: is a abnormal sensory capabilities/reflexes/nociception; is a abnormal involuntary movement
Child terms with annotated genes: abnormal pinna reflex (103); abnormal startle reflex (627); abnormal vibrissae reflex (2); abnormal pilomotor reflex (13); limb grasping (353); abnormal blinking (9); abnormal pupillary reflex (76); abnormal postural reflex (214); abnormal milk ejection (9); abnormal vestibuloocular reflex (11); abnormal vestibulocollic reflex (1); abnormal optokinetic reflex (9); abnormal spinal reflex (150); abnormal suckling reflex (19); areflexia (1)
Further genes annotated only to more specific terms: 1329

Genes whose perturbation gives this phenotype (41):
- Tmie (transmembrane inner ear): Tmie<sr>/Tmie<sr> PMID:16235133; Tmie<sr>/Tmie<sr> PMID:14027064
- Atp2b2 (ATPase, Ca++ transporting, plasma membrane 2): Atp2b2<dfw-2J>/Atp2b2<dfw-2J> PMID:16235133; Atp2b2<tm1Ges>/Atp2b2<tm1Ges> PMID:9668038; Atp2b2<Obv>/Atp2b2<Obv> PMID:18974863
- Kcne1 (potassium voltage-gated channel, Isk-related subfamily, member 1): Kcne1<pkr>/Kcne1<pkr> PMID:16235133
- cosa: cosa/cosa PMID:11769544
- Polb (polymerase (DNA directed), beta): Polb<tm1Koy>/Polb<tm1Koy> PMID:10716939
- Grxcr1 (glutaredoxin, cysteine rich 1): Grxcr1<pi>/Grxcr1<pi>
- Hprt1 (hypoxanthine phosphoribosyltransferase 1): Hprt1<tm4Detl>/Hprt1<tm4Detl> PMID:12812988; Hprt1<tm4Detl>/Y PMID:12812988
- Cdh23 (cadherin related 23 (otocadherin)): Cdh23<v-2J>/Cdh23<v-2J> PMID:16235133
- Nid1 (nidogen 1): Nid1<tm1Dong>/Nid1<tm1Dong> PMID:12480912
- Olig2 (oligodendrocyte transcription factor 2): Olig2<tm1(cre/Esr1*)Htak>/Olig2<tm1(cre/Esr1*)Htak> PMID:12121626
- Adnp (activity-dependent neuroprotective protein): Adnp<em1Goz>/Adnp<+> PMID:34865853
- Gria2 (glutamate receptor, ionotropic, AMPA2 (alpha 2)): Gria2<tm1Rod>/Gria2<tm1Rod> PMID:8938126
- Slc17a6 (solute carrier family 17 (sodium-dependent inorganic phosphate cotransporter), member 6): Slc17a6<tm1.1Kldr>/Slc17a6<tm1.1Kldr> PMID:17122055
- Myo6 (myosin VI): Myo6<sv>/Myo6<sv> PMID:16235133
- Hoxc8 (homeobox C8): Hoxc8<tm1Phb>/Hoxc8<tm1Phb> PMID:1348969
- Hoxa1 (homeobox A1): Hoxa1<tm3.1Mrc>/Hoxa1<tm4(Hoxb1)Mrc> PMID:16890163
- Afg3l2 (AFG3-like AAA ATPase 2): Afg3l2<par>/Afg3l2<par> PMID:2917690
- Scn8a (sodium channel, voltage-gated, type VIII, alpha): Scn8a<Clth>/Scn8a<Clth> PMID:19737145
- Mmp24 (matrix metallopeptidase 24): Mmp24<tm1Ski>/Mmp24<tm1Ski> PMID:14741353
- Myog (myogenin): Myog<tm1Whk>/Myog<tm1Whk> PMID:10696067
- Pcdh15 (protocadherin 15): Pcdh15<av-3J>/Pcdh15<av-3J> PMID:16235133
- Tor1a (torsin family 1, member A (torsin A)): Tor1a<tm4.2Wtd>/Tor1a<tm4.2Wtd> PMID:26370418; Tor1a<tm2Wtd>/Tor1a<tm4.2Wtd> PMID:26370418
- Lama2 (laminin, alpha 2): Lama2<dy-Pas>/Lama2<dy-Pas> PMID:12609503
- mix: mix/mix<+> PMID:11718241
- Atp8a2 (ATPase, aminophospholipid transporter-like, class I, type 8A, member 2): Atp8a2<wl>/Atp8a2<wl>; Atp8a2<wl-2J>/Atp8a2<wl-2J>
- Grid2 (glutamate receptor, ionotropic, delta 2): Grid2<tm1Mim>/Grid2<tm1Mim> PMID:15813941
- Shank3 (SH3 and multiple ankyrin repeat domains 3): Shank3<tm2.1Bux>/Shank3<tm2.1Bux> PMID:30302388
- Gabrb3 (GABRB3, gamma-aminobutyric acid type A receptor subunit beta 3): Gabrb3<tm1Uru>/Gabrb3<tm1Uru> PMID:12475885
- Foxp2 (forkhead box P2): Foxp2<tm1Bux>/Foxp2<tm1Bux> PMID:15983371
- Pcdhg: Pcdhg<tm1.1Tman>/Pcdhg<tm1.1Tman> PMID:22884324
- Fezf1 (Fez family zinc finger 1): Fezf1<tm1Taku>/Fezf1<tm1Taku> PMID:19479999
- Espn (espin): Espn<je>/Espn<je> PMID:16235133
- Bckdk (branched chain ketoacid dehydrogenase kinase): Bckdk<Gt(VICT48)710Lex>/Bckdk<Gt(VICT48)710Lex> PMID:16875466
- Drd3 (dopamine receptor D3): Drd3<tm1Dac>/Drd3<tm1Dac> PMID:15601940
- Hoxb1 (homeobox B1): Hoxb1<tm5Mrc>/Hoxb1<tm9Mrc> PMID:16890163
- Npas3 (neuronal PAS domain protein 3): Npas3<tm1Ewb>/Npas3<tm1Ewb> PMID:16190882
- Lag3 (lymphocyte-activation gene 3): Lag3<tm1Doi>/Lag3<tm1Doi> PMID:27708076
- Kcna1 (potassium voltage-gated channel, shaker-related subfamily, member 1): Kcna1<mceph>/Kcna1<mceph> PMID:8995755
- Grid2ip (glutamate receptor, ionotropic, delta 2 (Grid2) interacting protein 1): Grid2ip<tm1.1Mmsh>/Grid2ip<tm1.1Mmsh> PMID:18509461
- Nell1 (NEL-like 1): Nell1<l7R6-6R>/Nell1<l7R6-6R> PMID:16537572
- Ush1g (USH1 protein network component sans): Ush1g<js>/Ush1g<js> PMID:16235133
